interleukin-8 binding
Sus scrofa, Gene Ontology annotations

Binding to interleukin-8.

Identifier: GO:0019959
Synonyms: IL-8 binding
Parent terms: is a C-X-C chemokine binding
Aspect: molecular function
Evidence codes: IEA electronic annotation

Genes annotated directly (2):
- A2M (alpha-2-macroglobulin): enables, IEA
- LOC100124654 (C-X-C chemokine receptor type 2): enables, IEA
